GO term: negative regulation of cAMP/PKA signal transduction
Species: Saccharomyces cerevisiae S288C
Database: Gene Ontology annotations
Description: Any process that stops, prevents or reduces the frequency, rate or extent of cAMP/PKA signal transduction.
Identifier: GO:0141162
Synonyms: negative regulation of cAMP/PKA signaling
Parent terms: is a regulation of cAMP/PKA signal transduction; is a negative regulation of intracellular signal transduction
Regulates: negatively regulates cAMP/PKA signal transduction
Aspect: biological process
Evidence codes: IBA biological aspect of ancestor

Genes annotated directly (2):
- PDE1 (3',5'-cyclic-nucleotide phosphodiesterase PDE1): involved in, IBA
- PDE2 (3',5'-cyclic-nucleotide phosphodiesterase PDE2): involved in, IBA
